Organism: Homo sapiens
Source: Rat Genome Database disease ontology annotations
Evidence codes: EXP inferred from experiment; IAGP association of genotype and phenotype; ISO sequence orthology; ISS sequence or structural similarity

Genes annotated directly (4):
- IL33 (interleukin 33): ISO PMID:26518437
- PRF1 (perforin 1): EXP from CTD; IAGP from ClinVar; IAGP from OMIM; 46 more
- IL33R (interleukin 33 receptor): ISO PMID:26518437 | treatment, ISO PMID:26518437
- RANBP2 (RAN binding protein 2): IAGP from ClinVar PMID:19118815

Disease: familial hemophagocytic lymphohistiocytosis 2
A hemophagocytic lymphohistiocytosis that has material basis in an autosomal recessive mutation of the PRF1 gene on chromosome 10q22.1.
Identifier: DOID:0110922
Synonyms: FHL2; HLH2; HPLH2
Parent terms: is a autosomal recessive disease; is a Familial Hemophagocytic Lymphohistiocytoses
